# FYPO:0010097

Organism: Schizosaccharomyces pombe
Source: PomBase single-locus phenotype annotations

Genes whose perturbation gives this phenotype (2):
- cwf10 (GTPase Cwf10): cwf10-1 (amino_acid_mutation, Not assayed or wild type, quantitative PCR) PMID:42420319
- prp5 (Prp19 complex WD repeat protein Prp5): prp5-1 (unknown, Not assayed or wild type, quantitative PCR) PMID:42420319

Identifier: FYPO:0010097
